Organism: Homo sapiens
Source: Probes & Drugs

Targets (6):
- APH1A (aph-1A gamma-secretase subunit): cellular pActivity 6.79
- APH1B (aph-1B gamma-secretase subunit): cellular pActivity 6.79
- NCSTN (nicastrin): cellular pActivity 6.79
- PSEN1 (presenilin 1): cellular pActivity 6.79
- PSEN2 (presenilin 2): cellular pActivity 6.79
- PSENEN (presenilin enhancer, gamma-secretase subunit): cellular pActivity 6.79

Compound: γ-Secretase modulator 13
